Organism: Homo sapiens
Source: ChEA3 tissue library, circulatory
Content: genes co-expressed with the factor in samples of this tissue

Co-expressed genes (300):
PLEKHG5, SIN3B, DOCK6, PWWP2B, FBXL19, ZDHHC8, TBKBP1, TBC1D10B, TOR4A, FAM171A1, PLEKHG4, CARM1, PXN, DNM2, ZBTB45, MINK1, FOXK2, GNAI2, SEMA3F, WDR24, HPCAL1, MBOAT7, ADGRG1, HOXB6, MTA1,
TTYH3, APLN, CPSF1, BAHD1, CEL, PLXND1, ARHGAP23, NECTIN2, SLC16A13, GNA11, EPHB2, MED15, TCF15, PNPLA6, FAAP100, HOXB4, CASKIN2, DLG4, MARK4, TAOK2, GGA3, DAB2IP, UBTD1, HSPA12B, ZDHHC1,
FOXO6, PRR29, ADAMTS7, MAP1S, ADAM15, GNB3, RAI1, INF2, RAB11FIP3, PPP1R37, PREX1, TSC2, NKIRAS2, CBARP, TMEM184B, MICALL1, PLXNB3, MED24, TECPR1, ZNF513, FAM171A2, ZNF524, SLC45A3, DUSP8P5, CDH24,
HDAC7, PHETA1, ZNF512B, TRPV4, PGAP6, PIAS4, BORCS6, MMP25, SGSH, SPTBN5, CLDN15, FSCN1, TSPAN9, SMARCA4, NCKAP5L, NPLOC4, GIT1, TSC22D4, BCAR1, HDAC10, CERS1, PACS2, TEPSIN, SHANK3, CLEC4GP1,
BBC3, SH3RF3, PEAR1, MED25, PPM1F, RGS11, CCDC188, B3GNT8, FIGNL2, ABI3, NBEAL2, MAP2K7, HSF1, TMEM94, MAN2C1, CC2D1A, MAP3K11, TOP3B, FBXW9, SIPA1, VILL, ZNF71, MYPOP, SLC4A11, TACSTD2,
FBXO10, OSBPL7, SAMD14, WDTC1, JUP, ZMIZ2, ENG, NDOR1, SGSM3, ANKRD13B, INPP5E, LTB4R2, FAM3D, ZNF775, SEMA4G, SH2D3C, COL18A1, TTLL11, RAPGEF1, GPR162, NHERF2, ZSWIM4, RAB43, TOLLIP, CLMB,
SPHK2, FHOD1, TGFB1, ZNF142, CMTM1, LRFN3, NYAP1, ZNF444, CSNK1E, CIC, HOXB3, FAM167B, SULF2, UPF1, PLCG1, NHSL3, AGPAT3, TRIM65, HOXB8, ARAP3, RASIP1, MIER2, ARHGEF15, AC129492.1, COL27A1,
DGKZ, VPS9D1, SLC9A5, TRIM46, EFNA4, CSK, COL17A1, RAB5C, ANO8, ENGASE, CRACD, TDRD10, SEMA6B, ZC3H7B, SH3GL1, RALGDS, ZNF358, CCNJL, DYRK1B, HGS, HOXB5, ZNF768, TMCC2, ZBTB7B, NEURL4,
SPPL2B, REXO1, SLC35E4, LYL1, LRCH4, MAPK8IP3, CAVIN1, CCDC154, ZNF205, RPAP1, FOXO3B, SUFU, EEF2, GORASP1, INTS5, XKR8, ORAI1, RNF44, SLC26A11, PIP5K1C, OPRL1, SRC, ATXN7L3, CLCN7, ANAPC2,
SYMPK, ZNF282, BRF1, NISCH, PCGF2, GRAMD1A, PPP6R1, EVI5L, WBP2, ICAM2, ZNF653, SPATC1L, SCARF1, PHOSPHO1, RFX1, INPPL1, SHC2, DENND4B, EXD3, ZSWIM8, TCF3, CTXN1, REPIN1, CHADL, MICALL2,
ZFP92, LRSAM1, GRN, ABCG4, RP11-1166P10.1, TMEM79, MGRN1, ROBO4, ZNF319, PCNX3, SLC33A2, SAXO4, LMTK1, HOXA4, NACC1, TSPAN11, PHC1P1, AC255361.1, TYK2, SCNN1D, RHPN1, CDK2AP2P2, ATG2A, C17orf67, RHBDF1,
KLHL25, AC009336.19, WFS1, MEN1, DAGLA, LATS2, TUT1, MARK2, PRKAR1B, ZNF672, TOX2, RNF208, PGS1, TSPEAR, GPAA1P1, CCDC61, TSPAN14, SPACDR, NECTIN1, ARVCF, KIF1C, SCRIB, IRF2BP1, CACNG6, RAB11FIP5

Transcription factor: ZNF710 (zinc finger protein 710)
